# HUSH2 complex

Organism: Bos taurus
Source: Gene Ontology annotations
Aspect: cellular component
Evidence codes: IEA electronic annotation

A protein complex that mediates transcriptional silencing of interferon-stimulated genes. In human, it is composed of TASOR2, PPHLN1 and MPHOSPH8.

Genes annotated directly (1):
- TASOR2 (transcription activation suppressor family member 2): part of, IEA

Identifier: GO:0140286
Parent terms: is a chromatin silencing complex
